Organism: Saccharomyces cerevisiae S288C
Source: Alliance of Genome Resources disease annotations
Evidence codes: IEA electronic annotation; ISS sequence or structural similarity

Associated genes (48):
- ACC1 (acetyl-CoA carboxylase ACC1): marker via orthology, IEA based on Acaca (Rno), Acacb (Rno)
- ACT1 (actin): implicated via orthology, IEA based on Actb (Rno)
- ALD2 (aldehyde dehydrogenase (NAD(+)) ALD2): implicated via orthology, IEA based on ALDH2 (Hsa); IEA based on Aldh1l2 (Mmu)
- ALD3 (aldehyde dehydrogenase (NAD(+)) ALD3): implicated via orthology, IEA based on ALDH2 (Hsa); IEA based on Aldh1l2 (Mmu)
- ALD4 (aldehyde dehydrogenase (NADP(+)) ALD4): implicated via orthology, IEA based on ALDH2 (Hsa)
- ALD5 (aldehyde dehydrogenase (NAD(P)(+)) ALD5): implicated via orthology, IEA based on ALDH2 (Hsa)
- ALD6 (aldehyde dehydrogenase (NADP(+)) ALD6): implicated via orthology, IEA based on ALDH2 (Hsa)
- ALT1 (alanine transaminase ALT1): marker via orthology, IEA based on GPT (Hsa), GPT2 (Hsa); IEA based on GPT (Hsa)
- ALT2 (alanine transaminase ALT2): marker via orthology, IEA based on GPT (Hsa), GPT2 (Hsa); IEA based on GPT (Hsa)
- ATG7 (Atg7p): marker via orthology, IEA based on Atg7 (Rno)
- ATP1 (F1F0 ATP synthase subunit alpha): implicated via orthology, IEA based on Atp5f1a (Rno)
- BPT1 (ATP-binding cassette bilirubin transporter BPT1): marker via orthology, IEA based on Abcc3 (Rno)
- CDC19 (pyruvate kinase CDC19): marker via orthology, IEA based on Pklr (Rno)
- DAP1 (Dap1p): implicated via orthology, IEA based on Pgrmc1 (Mmu)
- DGA1 (diacylglycerol O-acyltransferase): marker via orthology, IEA based on Dgat2 (Rno) | implicated via orthology, IEA based on DGAT2 (Hsa)
- ECM38 (gamma-glutamyltransferase): marker via orthology, IEA based on GGT1 (Hsa)
- FAT1 (long-chain fatty acid transporter FAT1): implicated via orthology, IEA based on Fatp2 (Dme)
- FZO1 (mitofusin): marker via orthology, IEA based on Mfn2 (Rno)
- GLR1 (glutathione-disulfide reductase GLR1): marker via orthology, IEA based on Gsr (Rno)
- HFA1 (acetyl-CoA carboxylase HFA1): marker via orthology, IEA based on Acaca (Rno), Acacb (Rno)
- HMG1 (hydroxymethylglutaryl-CoA reductase (NADPH) HMG1): marker via orthology, IEA based on Hmgcr (Rno)
- HMG2 (hydroxymethylglutaryl-CoA reductase (NADPH) HMG2): marker via orthology, IEA based on Hmgcr (Rno)
- HOG1 (mitogen-activated protein kinase HOG1): marker via orthology, IEA based on Mapk8 (Rno)
- HST1 (histone deacetylase HST1): marker via orthology, IEA based on SIRT1 (Hsa); IEA based on Sirt1 (Rno)
- HST2 (histone deacetylase HST2): implicated via orthology, IEA based on Sirt2 (Rno), Sirt3 (Rno)
- IZH1 (PAQR-type receptor): implicated via orthology, IEA based on ADIPOR2 (Hsa) | marker via orthology, IEA based on Adipor2 (Rno); IEA based on ADIPOR2 (Hsa)
- IZH3 (Izh3p): implicated via orthology, IEA based on ADIPOR2 (Hsa) | marker via orthology, IEA based on ADIPOR2 (Hsa); IEA based on Adipor2 (Rno)
- MET12 (methylenetetrahydrofolate reductase (NAD(P)H) MET12): implicated via orthology, IEA based on MTHFR (Hsa)
- MET13 (methylenetetrahydrofolate reductase (NAD(P)H) MET13): implicated via orthology, IEA based on MTHFR (Hsa)
- OLE1 (stearoyl-CoA 9-desaturase): marker via orthology, IEA based on Scd (Rno)
- PYK2 (pyruvate kinase PYK2): marker via orthology, IEA based on Pklr (Rno)
- RAD6 (E2 ubiquitin-conjugating protein RAD6): implicated via orthology, IEA based on Ubc6 (Dme)
- RPN8 (proteasome regulatory particle lid subunit RPN8): implicated via orthology, IEA based on Rpn8 (Dme)
- SAM50 (SAM complex subunit SAM50): implicated via orthology, IEA based on SAMM50 (Hsa)
- SCH9 (serine/threonine protein kinase SCH9): marker via orthology, IEA based on Akt1 (Rno) | implicated via orthology, IEA based on AKT1 (Hsa)
- SIR2 (NAD-dependent histone deacetylase SIR2): marker via orthology, IEA based on SIRT1 (Hsa); IEA based on Sirt1 (Rno)
- SOD2 (superoxide dismutase SOD2): implicated via orthology, IEA based on SOD2 (Hsa)
- STE23 (metalloendopeptidase): marker via orthology, IEA based on Ide (Rno)
- STE24 (zinc metalloprotease): implicated, ISS based on ZMPSTE24 (Hsa) PMID:29794150
- STE6 (ATP-binding cassette a-factor transporter STE6): marker via orthology, IEA based on Abcb1b (Rno)
- TRE1 (Tre1p): marker via orthology, IEA based on Tfrc (Rno)
- TYE7 (Tye7p): implicated via orthology, IEA based on SREBF1 (Hsa) | marker via orthology, IEA based on Srebf1 (Rno)
- UBR1 (E3 ubiquitin-protein ligase UBR1): implicated via orthology, IEA based on Ubr1 (Dme)
- UBR2 (putative ubiquitin-protein ligase UBR2): implicated via orthology, IEA based on Ubr1 (Dme)
- VPS30 (beclin 1): marker via orthology, IEA based on Becn1 (Rno)
- YCF1 (ATP-binding cassette glutathione S-conjugate transporter YCF1): implicated via orthology, IEA based on ABCC2 (Hsa) | marker via orthology, IEA based on Abcc3 (Rno)
- YOL075C (uncharacterized protein): marker via orthology, IEA based on Abcg5 (Rno), Abcg8 (Rno)
- ZWF1 (glucose-6-phosphate dehydrogenase): marker via orthology, IEA based on G6pd (Rno)

Further genes annotated to more specific terms (10):
AIM14, ATG12, ATG5, CTS2, FRE5, FRE8, KAR2, SOD1, YDC1, YPC1

Disease: metabolic dysfunction-associated steatotic liver disease
A steatotic liver disease characterized by at least one of five specified cardiometabolic risk factors and no other discernible cause with normal to no alcohol use. The five cardiometabolic risk factors are: (1) higher than normal body mass index or waist circumference; (2) higher than normal serum glucose or glycated hemoglobin level, or type 2 diabetes; (3) higher than normal blood pressure or hypertensive treatment; (4) higher than normal plasma triglycerides or lipid lowering treatment; and (5) lower than normal plasma high-density lipoprotein cholesterol.
Identifier: DOID:0080208
Synonyms: MAFLD; MASLD; metabolic-associated fatty liver disease; metabolic dysfunction-associated fatty liver disease; metabolic dysfunction-related steatotic liver disease; NAFL
Parent terms: is a steatotic liver disease
Child terms with annotated genes: metabolic dysfunction-associated steatohepatitis (18)
